Organism: Bos taurus
Source: Gene Ontology annotations
Aspect: biological process
Evidence codes: IEA electronic annotation

Genes annotated directly: involved in, IEA (6):
ADSL, GART, PFAS, ATIC, IMPDH2, PPAT

GO term: 'de novo' XMP biosynthetic process
The chemical reactions and pathways resulting in the formation of XMP, xanthosine monophosphate, from simpler precursors.
Identifier: GO:0097294
Synonyms: 'de novo' XMP anabolism; 'de novo' XMP biosynthesis; 'de novo' XMP formation; 'de novo' XMP synthesis
Parent terms: is a XMP biosynthetic process
